GO term: damaged DNA binding
Species: Bos taurus
Database: Gene Ontology annotations
Description: Binding to damaged DNA.
Identifier: GO:0003684
Parent terms: is a DNA binding
Child terms with annotated genes: oxidized DNA binding (6); DNA-(abasic site) binding (2); single-strand break-containing DNA binding (2)
Aspect: molecular function
Evidence codes: IBA biological aspect of ancestor; IDA direct assay; IEA electronic annotation; ISS sequence or structural similarity

Genes annotated directly (15):
- APEX1 (apurinic/apyrimidinic endodeoxyribonuclease 1): enables, IEA; ISS
- AUNIP (aurora kinase A and ninein interacting protein): enables, ISS
- BRCA1 (BRCA1 DNA repair associated): enables, IEA; IBA
- CUL4B (cullin 4B): contributes to, IEA
- DDB2 (damage specific DNA binding protein 2): contributes to, IBA; IEA | enables, IEA
- ERCC1 (ERCC excision repair 1, endonuclease non-catalytic subunit): enables, IEA; ISS; IBA
- ERCC2 (ERCC excision repair 2, TFIIH core complex helicase subunit): enables, IBA
- ERCC4 (ERCC excision repair 4, endonuclease catalytic subunit): enables, IBA; IEA
- HMGB1 (high mobility group box 1): enables, IDA PMID:9054631
- HMGB2 (high mobility group box 2): enables, IDA PMID:9054631; IEA
- NBN (nibrin): enables, IBA; IEA
- NEIL3 (nei like DNA glycosylase 3): enables, IEA; ISS
- PARP1 (poly(ADP-ribose) polymerase 1): enables, ISS
- POLD1 (DNA polymerase delta 1, catalytic subunit): enables, IEA; ISS
- RBBP8 (RB binding protein 8, endonuclease): enables, IBA

Genes annotated directly: enables, IEA (29):
A0A3Q1LND7 CREBBP CRY2 CYREN EP300 LOC524768 MSH2 NEIL1 NEIL2 OGG1 PARP2 PCNA POLH POLI POLK RAD23A RAD23B REV1 SDE2 SIRT6 TP53BP1 TP63 UNG XNDC1 XPA
XPC XRCC1 XRCC5 XRCC6

Further genes annotated to more specific terms (6):
- HMCES (5-hydroxymethylcytosine binding, ES cell specific)
- RECQL4 (RecQ like helicase 4)
- POT1 (protection of telomeres 1)
- BLM (BLM RecQ like helicase)
- APTX (aprataxin)
- WRN (WRN RecQ like helicase)
